Gene set: Decreased Food Intake MP:0011940
Species: Mus musculus
Database: Enrichr library MGI Mammalian Phenotype Level 4 2024
Set type: genes associated with a phenotype
Resource: http://www.informatics.jax.org/

Genes (115):
- Abhd6 (abhydrolase domain containing 6)
- Acbd5 (acyl-Coenzyme A binding domain containing 5)
- Acot13 (acyl-CoA thioesterase 13)
- Adipoq (adiponectin, C1Q and collagen domain containing)
- Agrp (agouti related neuropeptide)
- Akr1b10 (aldo-keto reductase family 1, member B10)
- Alk (anaplastic lymphoma kinase)
- Alkbh7 (alkB homolog 7)
- Arid5b (AT-rich interaction domain 5B)
- Aspa (aspartoacylase)
- Atn1 (atrophin 1)
- Bach2 (BTB and CNC homology, basic leucine zipper transcription factor 2)
- C1qtnf5 (C1q and tumor necrosis factor related protein 5)
- C2cd4c (C2 calcium-dependent domain containing 4C)
- Calca (calcitonin/calcitonin-related polypeptide, alpha)
- Camkk2 (calcium/calmodulin-dependent protein kinase kinase 2, beta)
- Ccdc198 (coiled-coil domain containing 198)
- Cdkal1 (CDK5 regulatory subunit associated protein 1-like 1)
- Chrm3 (cholinergic receptor, muscarinic 3, cardiac)
- Cideb (cell death-inducing DNA fragmentation factor, alpha subunit-like effector B)
- Cisd2 (CDGSH iron sulfur domain 2)
- Cldn12 (claudin 12)
- Cldn17 (claudin 17)
- Cpe (carboxypeptidase E)
- Cpt1c (carnitine palmitoyltransferase 1c)
- Ctf1 (cardiotrophin 1)
- Ctsd (cathepsin D)
- Cxcl14 (C-X-C motif chemokine ligand 14)
- Cyp11a1 (cytochrome P450, family 11, subfamily a, polypeptide 1)
- Dhx9 (DExH-box helicase 9)
- Dll1 (delta like canonical Notch ligand 1)
- Dmbx1 (diencephalon/mesencephalon homeobox 1)
- Dnm2 (dynamin 2)
- Drd2 (dopamine receptor D2)
- Dynlt2b (dynein light chain Tctex-type 2B)
- Enho (energy homeostasis associated)
- Enpp1 (ectonucleotide pyrophosphatase/phosphodiesterase 1)
- Fads2 (fatty acid desaturase 2)
- Fbn1 (fibrillin 1)
- Flnc (filamin C, gamma)
- Foxo6 (forkhead box O6)
- Frrs1 (ferric-chelate reductase 1)
- Gatm (glycine amidinotransferase (L-arginine:glycine amidinotransferase))
- Gcgr (glucagon receptor)
- Ghsr (growth hormone secretagogue receptor)
- Glp1r (glucagon-like peptide 1 receptor)
- Gpr82 (G protein-coupled receptor 82)
- Hcn2 (hyperpolarization-activated, cyclic nucleotide-gated K+ 2)
- Hdac4 (histone deacetylase 4)
- Hmgn1 (high mobility group nucleosomal binding domain 1)
- Hnf4g (hepatocyte nuclear factor 4, gamma)
- Hrh1 (histamine receptor H1)
- Htr2c (5-hydroxytryptamine (serotonin) receptor 2C)
- Htr6 (5-hydroxytryptamine (serotonin) receptor 6)
- Impact (impact, RWD domain protein)
- Kcnj6 (potassium inwardly-rectifying channel, subfamily J, member 6)
- Kctd1 (potassium channel tetramerisation domain containing 1)
- Kctd15 (potassium channel tetramerisation domain containing 15)
- Krt6a (keratin 6A)
- Lep (leptin)
- Leprot (leptin receptor overlapping transcript)
- Lypd3 (Ly6/Plaur domain containing 3)
- Maf1 (MAF1 homolog, negative regulator of RNA polymerase III)
- Mapk8 (mitogen-activated protein kinase 8)
- Mapk8ip1 (mitogen-activated protein kinase 8 interacting protein 1)
- Mlxipl (MLX interacting protein-like)
- Myh1 (myosin, heavy polypeptide 1, skeletal muscle, adult)
- Ndufa1 (NADH:ubiquinone oxidoreductase subunit A1)
- Neat1 (nuclear paraspeckle assembly transcript 1 (non-protein coding))
- Negr1 (neuronal growth regulator 1)
- Neurod2 (neurogenic differentiation 2)
- Npc1 (NPC intracellular cholesterol transporter 1)
- Npffr2 (neuropeptide FF receptor 2)
- Npy1r (neuropeptide Y receptor Y1)
- Npy5r (neuropeptide Y receptor Y5)
- Npy6r (neuropeptide Y receptor Y6)
- Opn3 (opsin 3)
- Or4m1 (olfactory receptor family 4 subfamily M member 1)
- Pdcd6ip (programmed cell death 6 interacting protein)
- Pde10a (phosphodiesterase 10A)
- Phgdh (3-phosphoglycerate dehydrogenase)
- Phospho1 (phosphatase, orphan 1)
- Plin2 (perilipin 2)
- Pmch (pro-melanin-concentrating hormone)
- Pparg (peroxisome proliferator activated receptor gamma)
- Ppargc1a (peroxisome proliferative activated receptor, gamma, coactivator 1 alpha)
- Prcp (prolylcarboxypeptidase (angiotensinase C))
- Prkab1 (protein kinase, AMP-activated, beta 1 non-catalytic subunit)
- Prkd2 (protein kinase D2)
- Ptger1 (prostaglandin E receptor 1 (subtype EP1))
- Rapgef3 (Rap guanine nucleotide exchange factor (GEF) 3)
- Rcan2 (regulator of calcineurin 2)
- Rmi1 (RecQ mediated genome instability 1)
- Sema3a (sema domain, immunoglobulin domain (Ig), short basic domain, secreted, (semaphorin) 3A)
- Sik2 (salt inducible kinase 2)
- Slc27a5 (solute carrier family 27 (fatty acid transporter), member 5)
- Slc30a7 (solute carrier family 30 (zinc transporter), member 7)
- Slc52a3 (solute carrier protein family 52, member 3)
- Slc5a1 (solute carrier family 5 (sodium/glucose cotransporter), member 1)
- Sln (sarcolipin)
- Snap25 (synaptosomal-associated protein 25)
- Spop (speckle-type BTB/POZ protein)
- Strbp (spermatid perinuclear RNA binding protein)
- Tafa1 (TAFA chemokine like family member 1)
- Thra (thyroid hormone receptor alpha)
- Timp2 (tissue inhibitor of metalloproteinase 2)
- Tmem68 (transmembrane protein 68)
- Tnn (tenascin N)
- Trib2 (tribbles pseudokinase 2)
- Trim37 (tripartite motif-containing 37)
- Ube3a (ubiquitin protein ligase E3A)
- Ulk4 (unc-51-like kinase 4)
- Vipr2 (vasoactive intestinal peptide receptor 2)
- Wfs1 (wolframin ER transmembrane glycoprotein)
- Wsb2 (WD repeat and SOCS box-containing 2)
